Organism: Homo sapiens
Source: Enrichr library DisGeNET
Set type: genes associated with a disease
Resource: https://www.disgenet.org

Genes (17):
LDLR, IL12B, FLOT1, MYD88, IL10, CCL5, CCL2, NOD2, TLR1, TNF, DHCR24, TLR10, CXCL9, IFNG, LSS, GADD45B, HMGCR

Set: Chronic Q Fever
